# hsa-miR-378f

Organism: Homo sapiens
Source: ENCORI (starBase), predicted sites supported by Argonaute CLIP-seq

Targets (473):
CTTNBP2, MSI2, FAM219B, Z83844.2, LRRFIP2, NUP210, SBDS, RPL31, ADAR, E2F2, SFSWAP, PDS5A, MAMLD1, PUS7L, PGP, AL035461.3, SSH2, HIC2, ZNF652, XYLB, ZNF639, SRSF2, INTS4, ERGIC1, ARID1A,
SMURF2, ZNF189, DHX36, MARCKS, KPNA6, SUCO, TOB2, ZFP36L2, CIZ1, ATF6, NCR3LG1, CBX3, WDR75, CAND1, NFX1, REST, ENTR1, NRP1, SOX6, TTC4, PSMD1, KCNIP2, HAPSTR1, HARS1, SFT2D2,
POLA2, ZHX1, TAOK2, CEBPG, AP5Z1, SLC60A1, SECISBP2L, CCDC93, VANGL1, PTPRT, TACC1, ARIH1, DDAH1, HERC2, MEF2D, CALD1, CLOCK, NISCH, HTR2A, ADIPOR2, LRRC20, KCTD10, DDX3X, CDC50A, DIRAS1,
SERINC1, IRGQ, ENSA, ITPRIPL2, ARMH3, PODXL, SLC7A1, MREG, ZNF331, GFPT1, CDS2, TRIM44, NAPG, MRPS16, ZNF134, NID1, C19orf25, CLCN5, ZMIZ2, NAA15, CRAMP1, ZNF638, PLPP2, SBK1, ZNF704,
BAZ1B, DDI2, TRIM4, FOSL2, PDCD7, C1orf21, FZD5, ATXN7L3B, ADGRE5, DBF4, SLC7A5, ANP32E, CREBRF, MACROH2A1, CAB39, NUMB, C4orf46, SFXN5, DCTN5, XPNPEP3, TTC5, RPL23A, RPL15, MAP1B, NOL4L,
BRD4, PEF1, PINX1, PELI3, GET1, MPHOSPH8, NUP58, UBE2W, PPP1R8, PTK2, MKLN1, OAZ2, CRLS1, RDH10, CNOT6, WDCP, CTNNA1, ITGA2, NR3C1, RIT1, RTN3, ADD2, DBN1, ARHGEF12, SRSF3,
NMNAT2, ZKSCAN1, INHBB, FAM8A1, LAMB1, FRS2, KDM2B, PAFAH1B3, ZNF776, SSH1, XPO6, RCC2, PTGES3, DDX6, PITPNM2, UBE2B, UBR4, GALNT3, MED26, MBIP, PPARA, XPO5, SLC25A6, TCF3, RDH11,
ZDHHC9, ICE2, TMEM167A, NECTIN1, SAR1B, PTPN11, CPD, PIGS, MGAT5, ZDHHC18, SLC43A3, MTCL2, BLTP3A, AMMECR1L, SLC31A1, ANKRD52, WASL, RALGAPB, WDR33, RIMS4, SPATA2, RAP1A, NHSL3, CDC42BPA, FKBP9,
PHF20, NUAK2, PALMD, RBM14, NHLRC2, MLXIP, VAT1L, TBX3, ZBTB5, DYRK1A, RMND5A, TENT4B, HIPK3, POM121, NCEH1, SLC7A6, VAMP2, PHC1, ACAP2, PGR, REEP4, RIPOR1, GNG12, PDIA4, RAPGEF5,
CCR7, ALDH3A2, ATP2B2, PAPOLA, ABAT, SLC2A1, RSL1D1, ZER1, TMEM86A, ZCCHC24, FGF12, EIF4E2, MSL2, ARL10, NCOR2, CAPRIN2, RPS6KA2, EYA3, CUX1, ISCA1, TMEM181, BCCIP, PAFAH1B1, LIPG, B3GALT6,
FBXL20, RBX1, RPN2, TWF1, C11orf87, DLAT, NUP160, KCNJ10, TFCP2L1, SOX7, WWTR1, FMNL3, PDIK1L, EFNA5, RAPH1, RBM27, PIM2, NCAPD2, NCAPG, APLP2, SARM1, BRD3, PLEKHA2, USP53, ZBTB20,
SFT2D3, NFIX, PLEKHG5, KDM5A, KMT2A, UBL4A, ATRN, HIVEP3, RREB1, DCBLD2, FGFBP3, STYX, SAMD1, CDC23, RBM8A, GUCD1, AGK, FAIM2, SEC63, MAGI3, PARD6G, TBC1D20, MYO1B, COL6A2, THUMPD1,
AC091959.1, ARHGAP11A, TOLLIP, SOBP, JADE2, MRTFB, UBR1, SLC26A6, ALDH4A1, ZC3HAV1L, ROBO4, KMT5B, TNRC6B, UBE2K, ARID5B, MROH7-TTC4, VKORC1L1, GNA13, DGCR8, TNRC6C, HIPK2, KLK4, GDAP1, GPT2, POLR2C,
NUP155, DEDD, DMXL2, LDLRAD2, AGO1, SGCB, ZRANB1, ASPM, SPOPL, RHBDD1, SCML1, CHD9, RNF168, SETD5, PCDHGC5, NT5E, PAK2, UNG, RTL10, BMP2, ZDHHC2, HNRNPA1, ORAI1, FIBCD1, POU2F1,
PITPNA, TNS3, NDFIP2, SLC38A1, ELK4, FYCO1, WARS1, PIP4K2A, RBM4, DCK, AHCTF1, AP2M1, ARL8B, EIF4G3, ZBTB18, IGFBP4, PDK1, RAB10, GPM6B, IL6ST, RANBP10, BEND4, NR1H2, FOSL1, GPR161,
ZNF317, BRAF, SDAD1, SLC25A13, SLC29A1, GSTA4, GATA2, CLIP2, ZC3H7B, HMGCS1, WASF2, HSPA12A, DYNC1LI2, MUC5B, RAB13, PDXP, NKX3-1, TULP4, SIAH2, SESTD1, IPO9, AMOT, YWHAG, NT5DC1, KCNJ11,
TMEM245, ZNF623, GLOD4, PHC3, CHAMP1, KPNB1, TBCK, INO80E, PAWR, LETM1, CSRNP3, NT5DC3, ZNF507, VPS35, PRKAB1, ISG20L2, PLEKHO2, CRLF3, CELSR3, FUS, SHANK3, CAVIN1, IGF2BP1, FLNA, SPTBN2,
MOCS1, C12orf43, MAPK1, LNPEP, PKD1, SEMA7A, ZNF207, KDM5C, IGF1R, KLHL21, JPT2, ZC3H18, SETD7, GPR180, AL031708.1, PI4K2A, PEBP1, PLAGL2, SLC7A6OS, ATG12, PRR14L, MNT, MYO18A, RBMXL1, DRC4,
NUFIP2, GALNT6, SKP1, ACP1, FBXL19, FKBP5, RBMS1, TGFBR3, NUB1, RBM14-RBM4, C1orf116, RLIG1, SKP2, DBNDD1, TBC1D16, TOR1B, AKAP11, WSB2, RAN, STING1, GOLGA3, SELENOW, TAF4
